Transcription factor: MESP1 (mesoderm posterior bHLH transcription factor 1)
Species: Homo sapiens
Database: ChEA3 tissue library, colon
Content: genes co-expressed with the factor in samples of this tissue

Co-expressed genes (300):
FBXL15, COMTD1, ALKBH7, ECI1, NECAB3, URAD, MRPL41, PXMP2, NUDT18, ATP5F1D, AURKAIP1, MCRIP2, MRPL54, SLC33A2, TAF6L, CISD3, ZGPAT, ACADS, GPT, PRADC1, RPL3P4, EMILIN3, TOP3BP1, HACL2, NDUFB7,
NT5C, NAPRT, MPND, LRRC45, PPFIA3, MAP2K2, TMEM160, CEMP1, METTL25B, SCAND1, ZNF524, NDUFA13, ZNF768, NPAP1P7, SDSL, INAFM1, LAMTOR4, PLEKHJ1, RILP, CTU1, ENKD1, MTFP1, ESPN, KLK4, TST,
SLC66A2, TPRN, PRR22, RARRES2P8, SSNA1, RP11-435I10.4, NOXA1, HPRT1P3, RP11-350O14.18, EXOSC4, SCT, HSD17B8, TMEM82, MPST, ZNRF1, UST, ZNF446, STK11, TOMM40L, NDUFS6, C1orf159, BCAT2, NR2F6, MRPL27, OVOL2,
ADAT3, CTC-260F20.3, SLC27A4, CCHCR1, PDXP, FASTKD4, AKR7A2, PGAP3, PTGES2, GTPBP6, PUS1, ETV2, WFIKKN1, ENDOG, FASTK, TMEM54, TSR3, SLC25A1, PGLS, TNK1, CDC42EP5, ARMC5, HNRNPDLP4, LYSMD4, PWWP2B,
PHYH, ESRRA, ZNF784, DCST2, LRFN4, DNLZ, OR14J1, BORCS6, UQCRFS1, AMN, SLC66A1, ABHD5, TEDC1, EDF1, ATP5MC3, NME3, STARD10, MVB12A, SPRN, NDUFA2, ECSIT, UCKL1, VPS51, ATG4D, FMC1,
NUDT14, RASSF7, HSPB3, TXNL4A, ECHS1, ITPKA, HDHD3, OGFOD3, FBXW4, CAMSAP3, HIGD2A, CACFD1, CHCHD10, LIN7B, LDHD, PIDD1, DDTL, COX5A, MZT2B, ARHGEF16, SLC25A10, SLX9, KLF16, KIAA2013, RHBDD3,
INTS5, CCS, SCX, RPS19BP1, QTRT1, CLDN3, NTMT1, MRPS34, COX4I1, MSRB2, NUDT16L1, RP11-757F18.3, PRR25, MCRS1, TMEM129, IMPA2, ZDHHC1, LCMT1, RABL6, NDUFV1, MRPL28, ING5, FOXA3, RHOV, FBXL8,
VPS28, LAGE3, SPPL2B, CEBPA, ELP6, TLE2, GRAMD4P2, BRI3P1, RP11-578F21.2, ADIPOR1P2, CBX3P1, RP11-355K23B.1, PGM1, KATNBL1P2, UQCRFS1P1, MGAT4B, AP4M1, ARMC7, SETD9, TRAF4, FCSK, PAXX, AL513523.1, AL513523.2, TCEAL6,
NDUFB9, DUS1L, BDH1, RP11-274B18.3, HDHD5, GSTZ1, TAF10, IL17RC, BCL7C, THA1P, SDHB, AC130360.8, HSD11B2, CTD-2192J16.22, DDT, RP3-468K18.7, CC2D1A, REX1BD, B4GALT7, ZNF219, ECI2, CIMIP2B, STAP2, NCLN, EPN3,
TXN2, RPUSD2, NENF, AC068044.1, MRPS28, LMO1, SARS2, TRADD, NDUFS8, EMC9, RAB25, RP11-1084J3.3, NFKBIL1, RP11-295H24.3, MIGA2, HES4, RP4-640E24.1, SELENOO, EPHA10, GADD45GIP1, THAP4, UBAC1, NPM1P14, RPP21, RFXANK,
SPR, EXOC3L4, SLC39A5, ANKRD9, HPS6, METRNL, HAPLN2, SLC67A1, TSEN54, GFER, CLUH, TMEM52, RP11-514O12.4, GPAA1, COX14, BTBD6, TIMM44, FREY1, RP11-640N20.8, FBXW5, ERP29P1, ELP5, BRAT1, STYXL1, FAM229A,
PROCA1, RP11-172F4.2, ARF5, CLPP, MRPL38, RPL18A, FAAP100, IDH3B, EMC8, SNX21, DNPEP, MRPL23, SIAE, AKR1B1P2, PMM1, TRAF2, INPP5J, YJEFN3, MRPS16, SIVA1, CCDC12, ADAP1, NDUFA11, PRR5-ARHGAP8, SPSB2
